Relations of Homo sapiens ZGRF1 in MSigDB transcription factor motif sets, through Pathway Commons

ZGRF1 has its expression controlled by CREB1; NRF1.